# double-stranded RNA-specific ribonuclease activity

Organism: Nakaseomyces glabratus CBS 138
Source: Gene Ontology annotations
Aspect: molecular function
Evidence codes: IEA electronic annotation

Catalysis of the hydrolysis of phosphodiester bonds in double-stranded RNA molecules.

Genes annotated directly (1):
- CAGL0M05159g: enables, IEA

Further genes annotated to more specific terms (3):
CAGL0M07513g, CAGL0E03520g, CAGL0I09636g

Identifier: GO:0032296
Synonyms: double-stranded RNA-specific RNase activity; dsRNA-specific ribonuclease activity; dsRNA-specific RNase activity
Parent terms: is a RNA nuclease activity; is a hydrolase activity, acting on ester bonds
Child terms with annotated genes: ribonuclease III activity (3)
